# Gait Disorder, Sensorimotor

Organism: Homo sapiens
Source: DisGeNET, curated associations
Class: Disease or Syndrome

Associated genes (4):
- L1CAM (L1 cell adhesion molecule): score 0.30; CTD; 1 papers
- SOD1 (superoxide dismutase 1): score 0.30; CTD; 1 papers
- MSL3 (MSL complex subunit 3): score 0.30; CTD; 1 papers
- TTC19 (tetratricopeptide repeat domain 19): score 0.30; CTD; 1 papers

UMLS: C0751829
